# MAP3K10 (mitogen-activated protein kinase kinase kinase 10)

Organism: Homo sapiens
Source: KEA3, PhosD.All library
Content: substrates predicted by PhosD

Predicted substrates (44):
ABL2 ATM ATOH8 BHLHA15 CEACAM1 CEACAM3 CEACAM8 DYRK2 DYRK4 EGFR FERD3L FLNA HAND1 HAND2 ID4 INSR LYL1 MAP2K4 MAP3K10 MAP3K21 MAPK1 MAPK14 MAPK3 MAPK9 MAPKAPK2
MAPKAPK3 MAX MSC MYF6 MYOD1 MYOG PRKACA SCX SRC STK38 TAL1 TCF12 TCF21 TCF3 TCF4 TRRAP TTN TWIST1 USF1
